microRNA set: CTDSP2
Species: Homo sapiens
Database: miEAA, miRTarBase mature

microRNAs (41):
hsa-miR-6797-5p, hsa-miR-6893-5p, hsa-miR-124-3p, hsa-miR-335-5p, hsa-miR-6871-5p, hsa-miR-615-3p, hsa-miR-6808-5p, hsa-miR-6840-3p, hsa-miR-6823-5p, hsa-miR-6127, hsa-miR-4510, hsa-miR-765, hsa-miR-24-3p, hsa-miR-1321, hsa-miR-4763-3p, hsa-miR-106b-5p, hsa-miR-6785-5p, hsa-miR-191-5p, hsa-miR-6721-5p, hsa-miR-193b-3p, hsa-miR-4756-5p, hsa-miR-4739, hsa-miR-665, hsa-miR-1249-5p, hsa-miR-4728-5p,
hsa-miR-152-5p, hsa-miR-4762-3p, hsa-miR-7106-5p, hsa-miR-940, hsa-miR-4502, hsa-miR-6129, hsa-miR-4692, hsa-miR-4779, hsa-miR-4514, hsa-miR-6883-5p, hsa-miR-6130, hsa-miR-6133, hsa-miR-149-3p, hsa-miR-1207-5p, hsa-miR-3192-3p, hsa-miR-375-3p
